Organism: Rattus norvegicus
Source: Gene Ontology annotations
Aspect: biological process
Evidence codes: IEA electronic annotation; ISO sequence orthology

Genes annotated directly (3):
- Mrm1: involved in, IEA
- Mrm3: involved in, IEA
- Mrm2: involved in, IEA; ISO

GO term: rRNA 2'-O-methylation
The addition of a methyl group to the 2'-oxygen atom of a nucleotide residue in an rRNA molecule during ribosome biogenesis.
Identifier: GO:0000451
Parent terms: is a rRNA methylation
